Organism: Xenopus tropicalis
Source: Gene Ontology annotations
Aspect: molecular function
Evidence codes: IBA biological aspect of ancestor; IEA electronic annotation; ISS sequence or structural similarity

Genes annotated directly (1):
- cs: enables, IEA; ISS; IBA

GO term: citrate synthase activity
Catalysis of the reaction: acetyl-CoA + H2O + oxaloacetate = citrate + CoA.
Identifier: GO:0036440
Synonyms: citrate (Re)-synthase activity; citrate (Si)-synthase activity
Parent terms: is a acyltransferase activity, acyl groups converted into alkyl on transfer
